GO term: cytoskeletal calyx
Species: Sus scrofa
Database: Gene Ontology annotations
Description: A large cytoskeletal structure located at the posterior end of the perinuclear theca of a mammalian sperm head. The nucleus is tightly associated with the calyx, which contains calicin and basic cylicin proteins.
Identifier: GO:0033150
Parent terms: is a cellular anatomical structure; part of perinuclear theca
Aspect: cellular component
Evidence codes: IEA electronic annotation

Genes annotated directly (3):
- CCIN (calicin): located in, IEA
- CYLC1 (cylicin 1): located in, IEA
- CYLC2 (cylicin 2): located in, IEA
